Disease: hereditary spastic paraplegia 91
Species: Xenopus tropicalis
Database: Alliance of Genome Resources disease annotations
Description: A hereditary spastic paraplegia that has material basis in heterozygous mutation in the SPTAN1 gene on chromosome 9q34.
Identifier: DOID:0070643
Synonyms: autosomal dominant spastic paraplegia 91; autosomal dominant spastic paraplegia 91 with or without cerebellar ataxia; SPG91
Parent terms: is a autosomal dominant disease; is a hereditary spastic paraplegia
Evidence codes: IEA electronic annotation

Associated genes (1):
- sptan1 (spectrin, alpha, non-erythrocytic 1): implicated via orthology, IEA based on SPTAN1 (Hsa)
